GO term: positive regulation of mitotic sister chromatid biorientation
Species: Schizosaccharomyces pombe
Database: Gene Ontology annotations
Description: Any process that activates or increases the frequency, rate or extent of mitotic sister chromatid biorientation, the mitotic cell cycle process in which sister chromatids establish stable, end-on attachments to the plus ends of microtubules emanating from opposite spindle poles, oriented such that separation can proceed.
Identifier: GO:0140429
Parent terms: is a response to mitotic cell cycle spindle assembly checkpoint signaling; is a repair of mitotic kinetochore microtubule attachment defect; is a positive regulation of attachment of mitotic spindle microtubules to kinetochore
Regulates: positively regulates mitotic sister chromatid biorientation
Aspect: biological process
Evidence codes: EXP inferred from experiment; IGI genetic interaction; IMP mutant phenotype; IPI physical interaction

Genes annotated directly (5):
- ark1 (aurora kinase): involved in, IGI with mde4 PMID:22264609
- cdc13 (G2/M B-type cyclin Cdc13): involved in, EXP (happens during mitotic metaphase) PMID:20739936; IGI with mde4 PMID:22264609
- cdc2 (cyclin-dependent protein kinase Cdk1/Cdc2): involved in, IMP PMID:19523829; EXP (happens during mitotic metaphase) PMID:20739936
- clp1 (Cdc14 family protein phosphatase Clp1): involved in, IMP PMID:15525536; IGI with mde4 PMID:22264609
- plo1 (Polo kinase Plo1): involved in, IPI with dam1 PMID:22375062
